Organism: Homo sapiens
Source: Enrichr library Rummagene transcription factors
Set type: gene sets mined from supplementary tables of open-access papers
Resource: https://rummagene.com/

Genes (36):
- USP9Y (ubiquitin specific peptidase 9 Y-linked)
- OTUD1 (OTU deubiquitinase 1)
- USP17L25 (ubiquitin specific peptidase 17 like family member 25)
- USP17L11 (ubiquitin specific peptidase 17 like family member 11)
- USP17L29 (ubiquitin specific peptidase 17 like family member 29)
- USP17L1 (ubiquitin specific peptidase 17 like family member 1)
- USP17L28 (ubiquitin specific peptidase 17 like family member 28)
- USP51 (ubiquitin specific peptidase 51)
- USP17L2 (ubiquitin specific peptidase 17 like family member 2)
- USP29 (ubiquitin specific peptidase 29)
- USP17L20 (ubiquitin specific peptidase 17 like family member 20)
- USP17L26 (ubiquitin specific peptidase 17 like family member 26)
- USP17L10 (ubiquitin specific peptidase 17 like family member 10)
- USP17L27 (ubiquitin specific peptidase 17 like family member 27)
- USP17L21 (ubiquitin specific peptidase 17 like family member 21)
- USP17L7 (ubiquitin specific peptidase 17 like family member 7)
- USP17L19 (ubiquitin specific peptidase 17 like family member 19)
- USP35 (ubiquitin specific peptidase 35)
- USP26 (ubiquitin specific peptidase 26)
- USP17L4 (ubiquitin specific peptidase 17 like family member 4)
- PAN2 (poly(A) specific ribonuclease subunit PAN2)
- USP50 (ubiquitin specific peptidase 50)
- USP17L18 (ubiquitin specific peptidase 17 like family member 18)
- USP17L3 (ubiquitin specific peptidase 17 like family member 3)
- USP17L6P (ubiquitin specific peptidase 17 like family member 6, pseudogene)
- USP17L22 (ubiquitin specific peptidase 17 like family member 22)
- USP17L17 (ubiquitin specific peptidase 17 like family member 17)
- USP17L5 (ubiquitin specific peptidase 17 like family member 5)
- USP17L24 (ubiquitin specific peptidase 17 like family member 24)
- USP17L12 (ubiquitin specific peptidase 17 like family member 12)
- OTUD6A (OTU deubiquitinase 6A)
- USP9X (ubiquitin specific peptidase 9 X-linked)
- USP17L8 (ubiquitin specific peptidase 17 like family member 8)
- USP17L15 (ubiquitin specific peptidase 17 like family member 15)
- USP17L30 (ubiquitin specific peptidase 17 like family member 30)
- USP17L13 (ubiquitin specific peptidase 17 like family member 13)

Gene list: PMC2809080-1471-2164-10-637.nxml--Missing DUB Genes Protein In Zebrafish ZUP1
Study: PMC2809080
